Organism: Rattus norvegicus
Source: Gene Ontology annotations
Aspect: molecular function
Evidence codes: IBA biological aspect of ancestor; IDA direct assay; IEA electronic annotation; IMP mutant phenotype; ISO sequence orthology

Genes annotated directly (1):
- Bhmt: enables, IMP PMID:12487625; IDA PMID:15845641; IDA PMID:28288879; IEA; 2 more

Shown not to apply (1):
- Bhmt2: enables, ISO

GO term: betaine-homocysteine S-methyltransferase activity
Catalysis of the reaction: L-homocysteine + glycine betaine = N,N-dimethylglycine + L-methionine.
Identifier: GO:0047150
Parent terms: is a S-methyltransferase activity
